microRNA set: hsa-mir-196a-2
Species: Homo sapiens
Database: miEAA, NPInter mature

microRNAs (1):
hsa-miR-106a-3p
